Organism: Drosophila melanogaster
Source: Alliance of Genome Resources curated wild-type expression

Genes expressed here (1):
- tll (tailless): (embryonic stage 11, in situ reporter) PMID:12835380; (embryonic stage 10, in situ reporter) PMID:12835380

Structure: Pad14 neuroblast
Neuroblast 14 of the dorsal anterior protocerebrum.
Identifier: FBbt:00005855
Parent terms: is a dorsal anterior protocerebral neuroblast
